Kinase: MAP3K1 (mitogen-activated protein kinase kinase kinase 1)
Species: Homo sapiens
Database: KEA3, PhosD.All library
Content: substrates predicted by PhosD

Predicted substrates (63):
- ALK (ALK receptor tyrosine kinase)
- ANK3 (ankyrin 3)
- ATF4 (activating transcription factor 4)
- BCL10 (BCL10 immune signaling adaptor)
- BMX (BMX non-receptor tyrosine kinase)
- BRAF (B-Raf proto-oncogene, serine/threonine kinase)
- CASP10 (caspase 10)
- CASP8 (caspase 8)
- CFLAR (CASP8 and FADD like apoptosis regulator)
- CHUK (component of inhibitor of nuclear factor kappa B kinase complex)
- CSNK1A1 (casein kinase 1 alpha 1)
- DAPK1 (death associated protein kinase 1)
- DEDD (death effector domain containing)
- DYRK1A (dual specificity tyrosine phosphorylation regulated kinase 1A)
- DYRK1B (dual specificity tyrosine phosphorylation regulated kinase 1B)
- EDAR (ectodysplasin A receptor)
- FADD (Fas associated via death domain)
- FAS (Fas cell surface death receptor)
- GSK3B (glycogen synthase kinase 3 beta)
- HIPK2 (homeodomain interacting protein kinase 2)
- HIPK3 (homeodomain interacting protein kinase 3)
- IKBKB (inhibitor of nuclear factor kappa B kinase subunit beta)
- IRAK1 (interleukin 1 receptor associated kinase 1)
- JUN (Jun proto-oncogene, AP-1 transcription factor subunit)
- LRRK2 (leucine rich repeat kinase 2)
- MAP2K1 (mitogen-activated protein kinase kinase 1)
- MAP2K4 (mitogen-activated protein kinase kinase 4)
- MAP2K7 (mitogen-activated protein kinase kinase 7)
- MAP3K1 (mitogen-activated protein kinase kinase kinase 1)
- MAP3K11 (mitogen-activated protein kinase kinase kinase 11)
- MAP3K12 (mitogen-activated protein kinase kinase kinase 12)
- MAP3K13 (mitogen-activated protein kinase kinase kinase 13)
- MAP3K2 (mitogen-activated protein kinase kinase kinase 2)
- MAP3K20 (mitogen-activated protein kinase kinase kinase 20)
- MAP3K3 (mitogen-activated protein kinase kinase kinase 3)
- MAP3K4 (mitogen-activated protein kinase kinase kinase 4)
- MAP3K5 (mitogen-activated protein kinase kinase kinase 5)
- MAP3K7 (mitogen-activated protein kinase kinase kinase 7)
- MAP4K2 (mitogen-activated protein kinase kinase kinase kinase 2)
- MAP4K4 (mitogen-activated protein kinase kinase kinase kinase 4)
- MAPK1 (mitogen-activated protein kinase 1)
- MAPK14 (mitogen-activated protein kinase 14)
- MAPK3 (mitogen-activated protein kinase 3)
- MAPK8 (mitogen-activated protein kinase 8)
- MAPK9 (mitogen-activated protein kinase 9)
- MYD88 (MYD88 innate immune signal transduction adaptor)
- MYLK2 (myosin light chain kinase 2)
- NOL3 (nucleolar protein 3)
- PAK1 (p21 (RAC1) activated kinase 1)
- PEA15 (proliferation and apoptosis adaptor protein 15)
- PIDD1 (p53-induced death domain protein 1)
- PLK1 (polo like kinase 1)
- PRKCZ (protein kinase C zeta)
- RAF1 (Raf-1 proto-oncogene, serine/threonine kinase)
- RIPK1 (receptor interacting serine/threonine kinase 1)
- RIPK3 (receptor interacting serine/threonine kinase 3)
- STK38 (serine/threonine kinase 38)
- TNFRSF10A (TNF receptor superfamily member 10a)
- TNFRSF10B (TNF receptor superfamily member 10b)
- TNFRSF1A (TNF receptor superfamily member 1A)
- TRADD (TNFRSF1A associated via death domain)
- TRIB3 (tribbles pseudokinase 3)
- VRK2 (VRK serine/threonine kinase 2)
